Gene set: PMC9044796-13048 2022 986 MOESM1 ESM.xlsx-up bind-ID
Species: Homo sapiens
Database: Enrichr library Rummagene signatures
Study: PMC9044796
Set type: gene sets mined from supplementary tables of open-access papers
Resource: https://rummagene.com/

Labelled up (217):
AASS ABCB6 ACADM ACO1 ADAM17 ADRB2 ADSS2 AJUBA ALAS1 ANKRD33B ANXA5 AP4B1 APMAP APOLD1 ARFGEF3 ARHGEF26 ARHGEF37 ASB1 ATF3 ATG4A ATP23 BCKDHB BCL10 BEX1 BEX2
BLMH BMP4 C5 CA2 CCNB1IP1 CD36 CD44 CDC23 CDC7 CDH2 CEP85 CHCHD3 CISD1 CLINT1 CMPK1 CNKSR3 CPA4 CPD CTPS2 CYB5A CYB5R2 CYP1A1 CYP2J2 DCBLD2 DDAH1
DDIAS DENND1A DMD DNAJA3 DSN1 DTWD2 ELOVL6 ELP1 EMC7 ERAP1 ETF1 ETFBKMT ETV6 EXOC3L1 FAM107B FAM24A FAM24B FAT3 FBXO16 FBXO8 GADD45A GATA6 GCNT3 GFM2 GLMN
GMDS GOLGA3 GRAMD1C GTF2B GTF3C4 HARS2 HDAC9 HEXB HPS5 HSD17B6 HTATIP2 INIP INTS10 KIAA0586 LAMP3 LOX LSG1 LURAP1L LYRM7 MAP1B MAP2 MAPDA MAPK6 MAPK9 MBD1
MBD4 MCCC1 MICOS13 MMAA MNDA MPC1 NAT1 NAT2 NELL2 NEU1 NOVA1 NPC1 NPM3 NSUN6 OR5A1 P3H2 PAM PDE8A PDLIM2 PELO PIGA PIGK PINX1 PITHD1 PKP2
PLGRKT PMS2 POLR3B POLR3G PPFIBP1 PPP2CA PRIM1 PRR16 PRSS12 PTPRR PYHIN1 RARS1 RCAN1 RCAN2 RDH10 RGL1 RIOK2 RIPK2 RNASEH1 RND3 ROR1 RTKN2 RXYLT1 SAMD12 SAMD4A
SAR1B SCAPER SCML2 SDF2 SEPSECS SERPINI1 SH3BP5 SIRT5 SLC12A2 SLC25A42 SLC25A46 SLC31A1 SLF1 SLIT3 SNAPC5 SNCA SORBS2 SOX17 SPP1 SRXN1 SSH1 SSX2IP STOM STRIP1 STX11
STXBP5 SYS1 TAP1 TBC1D23 TBPL1 TBX15 TDO2 TEFM TFPI2 TINAGL1 TIPARP TJP2 TLE3 TLX1 TMED5 TMEM158 TMEM209 TMEM38B TMPRSS15 TMTC1 TNFRSF21 TTC1 TUBGCP5 TXNRD1 UAP1
UGT1A3 UGT1A4 UGT1A5 ULBP1 ULBP2 ULBP3 VLDLR VMA12 VMP1 WDR70 XTBD1 YRDC ZBTB21 ZNF248 ZNF654 ZNHIT6 ZXDC
